Organism: Bos taurus
Source: Gene Ontology annotations
Aspect: biological process
Evidence codes: IBA biological aspect of ancestor; IEA electronic annotation; ISS sequence or structural similarity

Genes annotated directly (4):
- DLX2 (distal-less homeobox 2): involved in, IBA
- SULF1 (sulfatase 1): involved in, ISS; IEA
- UCMA (upper zone of growth plate and cartilage matrix associated): involved in, IBA
- WNT5A (Wnt family member 5A): involved in, ISS; IEA

Genes annotated directly: involved in, IEA (6):
- COL1A1 (collagen type I alpha 1 chain)
- DEAF1 (DEAF1 transcription factor)
- EDNRA (endothelin receptor type A)
- HAND2 (heart and neural crest derivatives expressed 2)
- HOXA2 (homeobox A2)
- SULF2 (sulfatase 2)

Further genes annotated to more specific terms (22):
HOXD11 TFAP2A HOXA1 NIPBL PDGFRA HOXB4 HOXA11 HOXD3 DYNC2I1 COL2A1 DSCAML1 HOXD9 MEGF8 TWIST1 OSR2 IRX5 HOXA3 EIF4A3 HOXC9 MTHFD1L OSR1 HOXC11

GO term: embryonic skeletal system development
The process, occurring during the embryonic phase, whose specific outcome is the progression of the skeleton over time, from its formation to the mature structure.
Identifier: GO:0048706
Synonyms: embryonic skeletal development
Parent terms: is a skeletal system development; part of chordate embryonic development
Child terms with annotated genes: embryonic skeletal system morphogenesis (22); embryonic skeletal joint development (5)
